Gene set: Human adenovirus 65 E3 CR1-b
Species: Homo sapiens
Database: Enrichr library Virus-Host PPI P-HIPSTer 2020
Set type: human proteins that interact, or are predicted to interact, with a virus or viral protein
Resource: http://phipster.org/

Genes (175):
ADAMTSL1, ADGRA3, ADRB2, ALPK2, ALPK3, APP, ARF4, ARF6, ARHGEF4, ARL1, ARL11, ARL14, ARL15, ARRB2, ATM, B2M, BAG3, BARD1, BRCA1, BTN3A2, BTNL10P, CADM4, CD200R1L, CD300C, CD300LG,
CD8A, CDK2, CEACAM16, CEACAM21, CLMP, CNTN2, CNTN5, CNTN6, CRTAM, CSNK2A1, CTNNB1, DCC, DYNLL1, ECT2, EEF1A1, EEF1A2, EGFR, ELAVL1, ERAS, ESAM, ESR1, EZR, FCRLA, FGFR1, FGFR4,
FGFRL1, FN1, GNA14, GNAI1, GNAI3, GNAL, GNAO1, GNAQ, GNAS, GRB2, GSK3B, HLA-DMA, HLA-DRA, HMCN1, HMCN2, HSPG2, IGDCC3, IGFBP7, IGLON5, IGSF11, IGSF21, IGSF5, IL18BP, IL1RAPL1, IL1RAPL2,
IL40, ITGA4, JAM3, KALRN, KAZALD1, KIR3DS1, LIG4, LILRA5, LILRB1, LILRB2, LILRB5, LRFN4, LRRC24, LSAMP, MERTK, MFAP3, MPZL2, MSN, MUSK, MXRA5, MXRA8, MYBPC1, MYBPC2, MYBPHL, MYLK,
MYOM3, MYOT, MYPN, NBN, NCAM1, NCR2, NEXN, NKIRAS2, NPTN, NRG2, NTRK1, OPCML, PALLD, PARP1, PARP4, PAXIP1, PDGFRL, PFAS, PLXNA3, PRTG, PSG2, PSMD4, PTK7, PXDN, PXDNL,
RAB33A, RAD23B, RALA, RFC1, RHOT2, ROBO3, ROR2, SEPTIN2, SFN, SIGLEC11, SIGLEC6, SIGLECL1, SIRPB2, SIRT1, SLAMF6, SMAD3, SPEG, SQSTM1, SRC, STAT1, STAT3, SUMO2, TAPBPL, TMIGD1, TP53,
TRA, TRB, TRBC2, TREML4, TRGV3, TRIB3, TRIM23, TTN, UBC, UBD, UNC5A, UNC5C, VCAM1, VCP, VSIG10, VSIG8, VSTM2B, VSTM5, XRCC1, YWHAB, YWHAE, YWHAG, YWHAH, YWHAQ, YWHAZ
